Set: CSPG4
Species: Homo sapiens
Database: Harmonizome dataset Pathway Commons Protein-Protein Interactions
Description: chondroitin sulfate proteoglycan 4. A human melanoma-associated chondroitin sulfate proteoglycan plays a role in stabilizing cell-substratum interactions during early events of melanoma cell spreading on endothelial basement membranes. CSPG4 represents an integral membrane chondroitin sulfate proteoglycan expressed by human malignant melanoma cells. [provided by RefSeq, Jul 2008] (NCBI Entrez Gene Database, 1464)
Link: http://www.ncbi.nlm.nih.gov/gene/1464
Set type: interacting protein
Association: protein-protein associations from low-throughput or high-throughput protein-protein interaction data
Measurement: association by data aggregation

Genes (63):
- CPM (carboxypeptidase M)
- CHST12 (carbohydrate sulfotransferase 12)
- CD276 (CD276 molecule)
- CHST14 (carbohydrate sulfotransferase 14)
- CD109 (CD109 molecule)
- UST (uronyl 2-sulfotransferase)
- HLA-A (major histocompatibility complex, class I, A)
- MPZL1 (myelin protein zero like 1)
- CHPF (chondroitin polymerizing factor)
- CSGALNACT1 (chondroitin sulfate N-acetylgalactosaminyltransferase 1)
- PPFIA3 (PPFI scaffold protein A3)
- CD59 (CD59 molecule (CD59 blood group))
- CHST11 (carbohydrate sulfotransferase 11)
- UBC (ubiquitin C)
- ITGB1 (integrin subunit beta 1)
- PLXNB2 (plexin B2)
- PROCR (protein C receptor)
- C1QA (complement C1q A chain)
- ENG (endoglin)
- MPDZ (multiple PDZ domain crumbs cell polarity complex component)
- B3GAT1 (beta-1,3-glucuronyltransferase 1)
- P4HB (prolyl 4-hydroxylase subunit beta)
- GRIA2 (glutamate ionotropic receptor AMPA type subunit 2)
- CHST15 (carbohydrate sulfotransferase 15)
- CHSY3 (chondroitin sulfate synthase 3)
- CHST13 (carbohydrate sulfotransferase 13)
- LGALS3 (galectin 3)
- CDC42 (cell division cycle 42)
- CHST7 (carbohydrate sulfotransferase 7)
- B4GALT7 (beta-1,4-galactosyltransferase 7)
- B3GALT6 (beta-1,3-galactosyltransferase 6)
- CSGALNACT2 (chondroitin sulfate N-acetylgalactosaminyltransferase 2)
- GNAI2 (G protein subunit alpha i2)
- CHST3 (carbohydrate sulfotransferase 3)
- DAG1 (dystroglycan 1)
- B3GAT3 (beta-1,3-glucuronyltransferase 3)
- PDIA6 (protein disulfide isomerase family A member 6)
- CHPF2 (chondroitin polymerizing factor 2)
- ITGA5 (integrin subunit alpha 5)
- L1CAM (L1 cell adhesion molecule)
- RAB10 (RAB10, member RAS oncogene family)
- PTK2 (protein tyrosine kinase 2)
- TNK2 (tyrosine kinase non receptor 2)
- GRIP1 (glutamate receptor interacting protein 1)
- B3GAT2 (beta-1,3-glucuronyltransferase 2)
- CHSY1 (chondroitin sulfate synthase 1)
- CHST9 (carbohydrate sulfotransferase 9)
- DSEL (dermatan sulfate epimerase like)
- GXYLT1 (glucoside xylosyltransferase 1)
- TFRC (transferrin receptor)
- CD55 (CD55 molecule (Cromer blood group))
- ATF7IP (activating transcription factor 7 interacting protein)
- DSG2 (desmoglein 2)
- SLC1A5 (solute carrier family 1 member 5)
- GAPDH (glyceraldehyde-3-phosphate dehydrogenase)
- VTN (vitronectin)
- GRIP2 (glutamate receptor interacting protein 2)
- DSE (dermatan sulfate epimerase)
- BCAR1 (BCAR1 scaffold protein, Cas family member)
- FOLR1 (folate receptor alpha)
- JCHAIN (joining chain of multimeric IgA and IgM)
- CD44 (CD44 molecule (IN blood group))
- CAPNS1 (calpain small subunit 1)
